Organism: Homo sapiens
Source: DisGeNET, curated associations
Class: Disease or Syndrome; Congenital Abnormality

Associated genes (13):
- BCL2 (BCL2 apoptosis regulator): score 0.31; PSYGENET; 1 papers
- PDGFRA (platelet derived growth factor receptor alpha): score 0.31; PSYGENET; 1 papers
- PIK3CA (phosphatidylinositol-4,5-bisphosphate 3-kinase catalytic subunit alpha): score 0.31; PSYGENET; 1 papers
- ANK3 (ankyrin 3): score 0.30; CTD; 1 papers
- CAT (catalase): score 0.30; CTD; 1 papers
- GABPA (GA binding protein transcription factor subunit alpha): score 0.30; PSYGENET; 1 papers
- NOS1 (nitric oxide synthase 1): score 0.30; CTD; 1 papers
- OTX2 (orthodenticle homeobox 2): score 0.30; PSYGENET; 1 papers
- RPS6KA1 (ribosomal protein S6 kinase A1): score 0.30; CTD; 1 papers
- SRF (serum response factor): score 0.30; PSYGENET; 2 papers
- CHL1 (cell adhesion molecule L1 like): score 0.30; PSYGENET; 1 papers
- BPIFA1 (BPI fold containing family A member 1): score 0.30; CTD; 1 papers
- SLITRK2 (SLIT and NTRK like family member 2): score 0.30; PSYGENET; 1 papers

Disease: Fetal Alcohol Spectrum Disorders
UMLS: C2985290
